# Leber congenital amaurosis 10

Organism: Xenopus laevis
Source: Alliance of Genome Resources disease annotations
Evidence codes: IEA electronic annotation

A Leber congenital amaurosis that is characterized by severe infantile-onset cone-rod dystrophy with high hyperopia and severe ERG abnormalities and has material basis in mutation in the CEP290 gene on chromosome 12q21.32.

Associated genes (1):
- cep290.L (centrosomal protein 290 L homeolog): implicated via orthology, IEA based on CEP290 (Hsa)

Identifier: DOID:0110291
Synonyms: LCA10
Parent terms: is a monogenic disease; is a Leber congenital amaurosis
